Organism: Homo sapiens
Source: Enrichr library DisGeNET
Set type: genes associated with a disease
Resource: https://www.disgenet.org

Genes (136):
B4GAT1, COL4A1, PEX2, XK, PEX11B, OCRL, POMT2, CHRNB2, PDSS1, NEB, BIN1, RNF170, DCAF8, PEX1, B3GALNT2, LAMB2, RAI1, IGHMBP2, FIG4, MEGF10, MTRFR, PEX12, CNTNAP1, DAG1, SNAP29,
ADCY6, MYH14, SLC12A6, MARS1, SLC52A2, ACTA1, PRPS1, MPZ, POMGNT1, ABAT, POLG, LARGE1, PMP22, ERCC6, KIF1A, UBA1, LRSAM1, JPH1, KIF1B, MED25, SCN9A, LAMA2, ACO2, TRIM32, JAG1,
EGR2, FKRP, SPEG, KARS1, LMNA, AIFM1, MME, MPV17, FKTN, COX6A1, PIEZO2, RYR1, RXYLT1, POMT1, NDRG1, SOX10, LYST, TWNK, PRX, REEP1, RETREG1, TRPV4, TECPR2, FGD4, ATXN7,
MTM1, RMND1, CNTN1, SNAP25, PEX3, INF2, PYROXD1, GOSR2, VPS13A, SYT2, PIK3R5, RAB7A, FLVCR1, MYOT, TRIM2, SBF2, ASAH1, DNAJB2, SBF1, CFL2, PEX5, TTPA, MFN2, LPIN1, CRPPA,
COL12A1, ATP1A3, ALG1, TYMP, CARS2, PLEKHG5, AARS1, POMGNT2, DNM1L, GJB1, SPTLC1, PNPLA6, WNK1, CD59, GAA, POMK, VAPB, DNM2, HSPB1, NEFL, SMN1, CDK5, CHCHD10, CHMP2B, ALG6,
HSPB8, PRNP, GAN, BICD2, APTX, GDAP1, LGI4, DST, PNKP, ATXN1, FHL1

Set: Absent reflex
